RAG1 (recombination activating 1)
Homo sapiens, ChEA3 tissue library, endocrine glands

Content: genes co-expressed with the factor in samples of this tissue

Co-expressed genes (300):
RP11-104G3.2 MIPEP IFT70A RP1-302G2.5 RP11-214K3.25 CMTM2 SLC30A5 RP11-885B4.2 PIK3R6 COCH PRKG1 MLEC C1QTNF3-AMACR CREB1 ALG1L2 ACSM5 AC092835.2 ANO5 RP11-508N22.9 RP11-1223D19.1 RP11-15B24.5 RP11-204M4.2 TUBA3D ZKSCAN2 PARG
TBC1D14 IQCH BBOF1 MEF2C KIF28P RPS21P4 RP11-815J4.6 DPYS RP11-262H14.11 RRN3P2 CALHM6 IFITM4P ZNF518A SCAMP1 OR2A9P RP11-403F21.4 CATSPERZ ULK4P1 KHDRBS2 AL078584.1 PCBP2 PTCHD3P1 TTC36 CCPG1 R3HDM2
MRPS31P4 RP11-23J9.7 ZNF512 ABHD16A C1QTNF9B RP5-905H7.10 RP11-1223D19.2 RP11-340E6.1 OR2C3 PGA5 RP11-266K4.1 CFAP99 TRAV8-3 ZNF337 CH17-478G19.2 NUDT3 PINK1 RPL23AP1 H3P4 ALX3 MICE RP11-903H12.5 AGAP7P AC213203.1 RP11-73B2.6
POLDIP2 FTCDNL1 ENPP7P4 SYNM RNASE4 LIAT1 SULT1A2 TSSK1B TDH AC010547.9 RP11-27I1.4 TMED11P BP-2171C21.2 RP11-419C5.2 OR10R3P RP11-382B18.5 ZNF705EP CTD-2547E10.6 RP11-369J21.13 GUCY2C RP11-119D9.4 DEFB109D PGBD4P3 FAM236A RPSAP41
KCNJ8 KIZ DEFB109A HAPSTR1 RP11-249L12.1 ANKRD18DP RNF2P1 TP53TG3 FAM90A2P RP11-403I13.4 LBX1 CYP4F25P RP3-465N24.5 RBBP4P2 TRGV2 RP11-248C1.3 RP11-141C7.2 XXBAC-BPG181B23.6 RP11-23J9.6 XXBAC-BPG32J3.20 TMF1 BMS1P3 NBPF4 RP5-937E21.8 RP11-303G3.6
MED28P7 XX-FW81066F1.2 ENPP7P3 ZNRF2P2 RNY4P13 REP15 DEFB109B PPP1R2P1 RP1-172N19.1 SLC25A24P1 ZNF705A HSFY2 PRB3 ADAM7 RP11-322N21.2 DDN CXorf51B RP11-495P10.10 FMO2 PPP1R2B MRPL35P3 AC131097.4 HCG27 MT1X MIPEPP3
BMS1P4 C16orf82 AC007875.2 ANKRD62P1 ZNF22 RNASE2 CLDN34 ZBED1 ADGRG3 RP11-794P6.2 RP11-250H24.2 CUL5 RP11-50E11.2 AC096579.13 CCDC179 AC090958.5 KRTAP5-2 RP11-702H23.2 RP11-402G3.3 NBPF5P CXorf49 CXorf49B SSPN KLRA1P PRSS51
ENPP7P1 KIAA0040 RP11-84A14.6 SUGT1 RP11-236F9.2 MAL2 CH17-472G23.1 TEX21P CALML3 RP11-343C2.7 RNASE11 DEFB131A OR6E1P CTD-2313N18.7 RP11-322E11.6 AC108938.5 TRBV27 RP11-392E22.5 ANTXRL CFAP47 H3-4 GREP1 SPINK7 UGT2B17 BMS1P21
PPP1R2 ACOT6 RP11-402G3.5 RP11-96L14.8 OR6F1 CAPN3 PFN1P6 NEURL4 MT1DP SAA2-SAA4 RP11-141C7.5 OR2A1 RP11-551L14.8 PRM2 UBE2Q2 OOSP1 TMEM260 TUBA3C BMS1P7 RP11-206L10.8 KRT89P SEC22B RP11-77K12.5 PARP4P3 UCHL3
ATF7 CTD-2666L21.1 LA16C-306E5.2 MCHR2 SMURF2P1 RP11-504P24.3 NKAPP1 ST7 AC009120.3 FGF7 MMP12 PDXDC1 MEI4 CTD-2285G11.1 DCAF8L2 GFOD3P CDR1 GLUD1P3 FXYD6-FXYD2 TP53TG3D TRGV3 RP11-43F13.1 CDIPTOSP AC098826.5 RP11-58C22.1
GPN1 ANKRD18A RP11-123K3.4 ATE1OSP RP11-553K23.2 MGAM2 IFNG CIDEC TEX12 LMAN1L GS1-259H13.13 OR10R2 AC007272.3 RP13-210D15.4 RP11-645C24.4 CD99P1 OFD1P6Y TRPC5OS RP11-611O2.3 SUGT1P3 SORD2P VXN MBL1P PPP1R2P2 RP11-55J15.2
AC027682.1 GOLGA8M ZBTB32 MYCN KDM8 RP11-392E22.9 RP11-131M6.1 ZCCHC18 PFN1P3 RP11-157L3.6 TRGV1 TTC4P1 ALG10 ANTXRLP1 TMEM202 ESRRAP2 DNAJB8 PDZK1P1 NT5C1B CTD-2134P3.2 MTURN EIF2AK3 C16orf46 CSNK2A3 AC005779.2
